Organism: Homo sapiens
Source: Probes & Drugs

Targets (12):
- CYP3A4 (cytochrome P450 family 3 subfamily A member 4): biochemical pActivity 4.4
- IMPA1 (inositol monophosphatase 1): biochemical pActivity 4.5
- ADORA2B (adenosine A2b receptor): biochemical pActivity 4.5
- ADORA1 (adenosine A1 receptor): biochemical pActivity 4.68
- LMNA (lamin A/C): biochemical pActivity 8.35
- ALDH1A1 (aldehyde dehydrogenase 1 family member A1): biochemical pActivity 4.4
- TSHR (thyroid stimulating hormone receptor): biochemical pActivity 4.4
- NFO: biochemical pActivity 5.0
- ADORA2A (adenosine A2a receptor): biochemical pActivity 4.5
- MAPT (microtubule associated protein tau): biochemical pActivity 5.5
- BLM (BLM RecQ like helicase): biochemical pActivity 6.2
- PMP22 (peripheral myelin protein 22): biochemical pActivity 4.07

Compound: PARAXANTHINE
